Organism: Rattus norvegicus
Source: Rat Genome Database disease ontology annotations
Evidence codes: ISO sequence orthology

Genes annotated directly (1):
- Cd3g (CD3 gamma subunit of T-cell receptor complex): ISO from OMIM; ISO from ClinVar PMID:1635567

Disease: immunodeficiency 17
A T cell deficiency characterized by partial T-cell lymphopenia with normal numbers of B and NK cells and highly variable clinical severity that has material basis in homozygous or compound heterozygous mutation in the CD3G gene on chromosome 11q23.3.
Identifier: DOID:0111973
Synonyms: CD3-gamma deficiency; CD3 Gamma Deficient; CD3G-RELATED CONDITION; COMBINED IMMUNODEFICIENCY DUE TO CD3GAMMA DEFICIENCY; IMD17; immunodeficiency 17, CD3 gamma deficient
Parent terms: is a autosomal recessive disease; is a T cell deficiency
